CARD
Homo sapiens, Enrichr library Pfam InterPro Domains

Set type: genes whose proteins contain a domain or belong to a family
Resource: ftp://ftp.ebi.ac.uk/pub/databases/interpro/

Genes (28):
APAF1 BCL10 BIRC2 BIRC3 CARD10 CARD11 CARD14 CARD16 CARD17P CARD18 CARD6 CARD8 CARD9 CASP1 CASP2 CASP4 CASP9 CRADD DLG5 IFIH1 IPR001315 NLRC4 NLRP1 NOD1 NOD2
NOL3 PYCARD RIPK2
